Set: zymogen activation
Species: Homo sapiens
Database: Harmonizome dataset GO Biological Process Annotations 2025
Description: The proteolytic processing of an inactive enzyme to an active form. (Gene Ontology, GO_0031638)
Link: http://amigo.geneontology.org/amigo/term/GO:0031638
Set type: biological process
Association: gene-biological process associations from curated gene annotations
Measurement: association by literature curation

Genes (28):
PRSS3 CTSL MMP14 THBD F12 GGT1 KLK1 CTSH FGB HPR FURIN PLAT DLC1 KLK2 C1R PLAU CUZD1 HGFAC FGA F9 C1RL ZNF160 KLKB1 OMA1 APOH
FGG PGK1 VSIR
